# vacuole organization

Organism: Candida tropicalis MYA-3404
Source: Gene Ontology annotations
Aspect: biological process
Evidence codes: IEA electronic annotation

A process that is carried out at the cellular level which results in the assembly, arrangement of constituent parts, or disassembly of a vacuole.

Genes annotated directly: acts upstream of or within, IEA (13):
ABG1, BOI2, CTRG_05036, FAB1, NBP2, RSR1, VPH1, VPS11, VPS34, VPS4, VPS51, WAL1, YPT72

Further genes annotated to more specific terms (13):
CTRG_01393 CTRG_03667 MEC1 PEP7 RAD53 SAC1 VAC7 VAC8 VAM3 VPS16 VPS41 VRP1 YKT6

Identifier: GO:0007033
Synonyms: vacuole organisation
Parent terms: is a organelle organization
Child terms with annotated genes: vacuole inheritance (8); vacuole fusion (5); autophagosome organization (3)
